MBD2
Homo sapiens, miEAA, TransmiR Transcription factors precursor

microRNAs (7):
hsa-mir-10396a, hsa-mir-3648-2, hsa-mir-373, hsa-mir-4485, hsa-mir-4524a, hsa-mir-4737, hsa-mir-663a
